Organism: Canis lupus familiaris
Source: Gene Ontology annotations
Aspect: molecular function
Evidence codes: IBA biological aspect of ancestor; IEA electronic annotation

Genes annotated directly (6):
- LY6E (lymphocyte antigen 6 family member E): enables, IBA
- LY6H (lymphocyte antigen 6 family member H): enables, IEA
- LOC102154767 (lymphocyte antigen 6G6e-like): enables, IBA; IEA
- A0A8I3NJ68: enables, IBA
- RAPSN: enables, IEA; IBA
- PSCA (prostate stem cell antigen): enables, IBA; IEA

GO term: acetylcholine receptor binding
Binding to an acetylcholine receptor.
Identifier: GO:0033130
Parent terms: is a signaling receptor binding
